Transcription factor: SOX9 (SRY-box transcription factor 9)
Species: Homo sapiens
Database: ChEA3 tissue library, cervix
Content: genes co-expressed with the factor in samples of this tissue

Co-expressed genes (300):
EFNB2, NHLRC1, GSTP1, BEX2, ALCAM, BNC1, EVA1A, INSYN2B, GALNT3, CDC50B, CDH3, INPP4B, APCDD1L, TRNP1, ARHGAP29, ZBED2, KDF1, MBOAT2, NPBWR1, KCNQ5, RAB38, DCBLD2, STEAP1B, EMB, SERPINB7,
PTBP3, MATN3, ARL4C, ADGRF4, C1orf116, PALM2AKAP2, TBX18, IGFBPL1, STEAP1, LAMC2, ITGA6, TP63, RSPO4, CGB8, COL22A1, FAM3C, RPL7AP28, TGFA, RP11-402P6.12, PPP1R14C, CAV1, FGF5, SLFN13, FLRT3, COL17A1,
FAM3C2P, OVOL2, F3, C18orf54, RPSAP52, PTHLH, LRRC8C, AFAP1L2, YWHAZ, BMAL2, QRFPR, SERPINB5, RPS26P4, SLC2A9, ARB2BP, GPAT2, ZNF878, TMEM125, ALDH1A3, BTC, CDS1, CST6, LAMA3, NET1, SH2D5,
PHYHIPL, ASIC2, FBXL21P, ADAM19, ANXA2, VSTM2L, BEX1, ANKRD20A10P, ZNF732, TFPI2, GABRA5, VEGFC, PAK2, S100A14, TMEM171, TGFBI, CAMK2N1, MYO1B, NETO1, RBM46, GCNT1, WIF1, OR2W3, CDHR1, CYP24A1,
SLITRK6, CAV2, SRC, AC087762.1, EMP1, HMGA2, ARF6, ELAVL2, PPP4R4, P2RY2, LPAR3, BNIP3P17, FLRT2, RIPPLY2, DSTN, FGFBP1, IRF6, EPCAM, KLF7, HNRNPUL2, MYH16, PRNP, EPHB2, CYP2J2, FKBP1A,
GINS1, PCNPP3, CYGB, CDC42, CNTNAP3P2, KRTAP2-3, MAJIN, NKX1-2, ETS1, PTPN1, XDH, GOLT1A, RGS20, GPR150, STK39, SPCS3, RP11-478C6.6, ITGB6, TMBIM1, MDFI, ZNF518B, NRCAM, C14orf39, PLPPR5, CPNE4,
WDFY1, ESX1, CTCFL, UNC5D, PFN2, B3GALNT1, ELOVL4, ACTBL2, MCC, EDARADD, TACSTD2, THBS1, ELK3, RAB14, VAPB, SORCS3, FOXD1, PPARD, GPR87, NKX2-4, HMGA1P1, SPIN1, PCDHAC1, AD000091.3, S100A2,
NDFIP2, GYG1P1, GPR180, ADRB2, GALNT14, HTR1B, HCG4, CTSV, LRATD1, BMS1P13, PRR18, KCTD12, EXOC5, PNLIPRP3, CCDC9B, HSPE1P3, MRGPRX3, GJB2, BCRP4, HMGN2P31, OCIAD2, FST, MTSS1, ANXA8, AJAP1,
UAP1, LNX2, LHX1, ARSI, EHF, WNT7A, BLCAP, MRPL30P1, KRT19P1, SLC66A1LP, PTPRZ1, B3GNT5, PCDHA11, SLC26A7, STK24P1, FHOD3, GCK, BNIP3P4, GPR19, CAP1, SDR42E1, CTC-454I21.3, HTR7, FERMT1, IGKV1OR-2,
RP11-1070B7.2, RP11-83M16.3, CGB7, PSPC1P2, C7orf57, CDC42EP5, SERPINB2, IFT52, SNX7, PI4K2B, GS1-44D20.1, YWHAB, RAB22A, SOX15, SOX30, TNFRSF6B, RPL36AP15, RMI1, ACTR2, RP11-420K14.3, ARL6, PPIAP9, ACTG1P11, ACTG1P2, MAGEE1,
OSTF1P1, UBE2K, GYG1P3, AMIGO2, PSMC1P9, CRYBG1, TSPAN1, HAS2, CDK15, MOB3B, DCK, CBLC, PLXNA2, EEF1A1P27, SPINT2, IGF2BP2, BTBD7, CNTNAP3B, ZNF658B, XIRP2, TJP2, CCND1, B4GALT5, ITCH, ZFP36L1,
FDX1P1, CXorf49, CXorf49B, NTM, LHX6, JAG1, BMS1P15, NMU, AC079776.4, TRAM1L1, ASAP2, KLRG2, ACTN1, AL590763.16, EFNB1, CLDN7, MAP3K9, CD2AP, KPNA3, ACTR3, NAA20, LL0XNC01-221F2.2, SEMA7A, ZNF658, GPR176
